# NONMMUG017991

Organism: Mus musculus
Source: miEAA, NPInter precursor

microRNAs (2):
mmu-mir-29a mmu-mir-375
